Set: Glycogen storage disease type 5
Species: Homo sapiens
Database: Enrichr library Rare Diseases AutoRIF Gene Lists
Set type: genes associated with a disease
Resource: https://amp.pharm.mssm.edu/geneshot/

Genes (50):
- KEAP1 (kelch like ECH associated protein 1)
- COIL (coilin)
- PYGM (glycogen phosphorylase, muscle associated)
- SLC2A4 (solute carrier family 2 member 4)
- ACE (angiotensin I converting enzyme)
- PYGL (glycogen phosphorylase L)
- GCLC (glutamate-cysteine ligase catalytic subunit)
- PGM1 (phosphoglucomutase 1)
- GAA (alpha glucosidase)
- CPT2 (carnitine palmitoyltransferase 2)
- MAL (mal, T cell differentiation protein (MAL blood group))
- SOX2 (SRY-box transcription factor 2)
- HEBP1 (heme binding protein 1)
- AMPD1 (adenosine monophosphate deaminase 1)
- G6PD (glucose-6-phosphate dehydrogenase)
- CTRL (chymotrypsin like)
- MGP (matrix Gla protein)
- MUSK (muscle associated receptor tyrosine kinase)
- SRI (sorcin)
- PHKA1 (phosphorylase kinase regulatory subunit alpha 1)
- MPL (MPL proto-oncogene, thrombopoietin receptor)
- BBS1 (Bardet-Biedl syndrome 1)
- MAPT (microtubule associated protein tau)
- MEN1 (menin 1)
- MYC (MYC proto-oncogene, bHLH transcription factor)
- GCLM (glutamate-cysteine ligase modifier subunit)
- PPARGC1A (PPARG coactivator 1 alpha)
- BCR (BCR activator of RhoGEF and GTPase)
- CGA (glycoprotein hormones, alpha polypeptide)
- MSTN (myostatin)
- NQO1 (NAD(P)H quinone dehydrogenase 1)
- TTL (tubulin tyrosine ligase)
- MTM1 (myotubularin 1)
- PLLP (plasmolipin)
- PPL (periplakin)
- RAC1 (Rac family small GTPase 1)
- MADD (MAP kinase activating death domain)
- CA2 (carbonic anhydrase 2)
- PYGB (glycogen phosphorylase B)
- KLF4 (KLF transcription factor 4)
- CARS1 (cysteinyl-tRNA synthetase 1)
- TNF (tumor necrosis factor)
- NFE2L2 (NFE2 like bZIP transcription factor 2)
- ATP2A1 (ATPase sarcoplasmic/endoplasmic reticulum Ca2+ transporting 1)
- ACTN3 (actinin alpha 3)
- SLA (Src like adaptor)
- TCAP (titin-cap)
- AKT1 (AKT serine/threonine kinase 1)
- REN (renin)
- HMOX1 (heme oxygenase 1)
